# TOCAINIDE

Organism: Homo sapiens
Source: Probes & Drugs

Targets (11):
- ADORA3 (adenosine A3 receptor): biochemical pActivity 4.84
- SCN10A (sodium voltage-gated channel alpha subunit 10): blocker; drug target
- SCN11A (sodium voltage-gated channel alpha subunit 11): blocker; drug target
- SCN1A (sodium voltage-gated channel alpha subunit 1): blocker; drug target
- SCN2A (sodium voltage-gated channel alpha subunit 2): blocker; drug target
- SCN3A (sodium voltage-gated channel alpha subunit 3): blocker; drug target
- SCN4A (sodium voltage-gated channel alpha subunit 4): blocker; drug target
- SCN5A (sodium voltage-gated channel alpha subunit 5): blocker; drug target
- SCN7A (sodium voltage-gated channel alpha subunit 7): blocker; drug target
- SCN8A (sodium voltage-gated channel alpha subunit 8): blocker; drug target
- SCN9A (sodium voltage-gated channel alpha subunit 9): blocker; drug target
